# autosomal recessive congenital ichthyosis 11

Organism: Rattus norvegicus
Source: Alliance of Genome Resources disease annotations
Evidence codes: IEA electronic annotation

An autosomal recessive congenital ichthyosis characterized by ichthyosis, hypotrichosis, photophobia, corneal opacity, pingueculum, blepharitis, marked acanthosis, otrhohyperkeratosis and hyperkeratosis that has material basis in homozygous mutation in the ST14 gene on chromosome 11q24.

Associated genes (1):
- St14 (ST14 transmembrane serine protease matriptase): implicated via orthology, IEA based on ST14 (Hsa)

Identifier: DOID:0060720
Synonyms: ARCI11; ARIH; autosomal recessive ichthyosis with hypotrichosis; hypotrichosis-congenital ichthyosis syndrome; ichthyosis and follicular atrophoderma with hypotrichosis and hypohidrosis; ichthyosis, follicular atrophoderma, hypotrichosis, and hypohidrosis
Parent terms: is a autosomal recessive congenital ichthyosis; is a hypotrichosis
